NFE2L3 (NFE2 like bZIP transcription factor 3)
Homo sapiens, ChEA3 tissue library, other lower GI

Content: genes co-expressed with the factor in samples of this tissue

Co-expressed genes (300):
SMCHD1, MED13, ARFGEF1, SNX13, TRAPPC11, OPA1, NCKAP1, CDK17, TPP2, TRAPPC8, RELCH, CHD1, RICTOR, PDS5A, WWP1, NCBP1, DMXL1, KDM7A, UBA6, OTULIN, TENT2, MKLN1, ARL5A, UBR2, VCPIP1,
RASA1, UBR3, ITCH, RGPD6, CUL3, RC3H1, RAPGEF6, UBR1, ARHGAP5, SCYL2, ARHGAP12, DYRK1A, STAG1, TBL1XR1, ZZZ3, LNPEP, FBXL4, USP15, ATE1, WASHC4, RLIM, DOP1A, VPS54, AHCTF1, TOPBP1,
WAPL, ATAD2B, SOS2, RAB3GAP2, NHLRC2, SP3, DIS3, ZNF207, RB1CC1, NEK7, BRWD3, SKIL, STAG2, PPP6R3, EPC2, BRWD1, KBTBD2, CAPN7, MORC3, ACAP2, PDE7A, PPM1A, CHUK, TRIP12, RBM27,
PPP4R3A, ZNF644, RBM12, USP38, DENND4C, LTN1, ICE1, ZFX, SLC35F5, ZDHHC21, MON2, STRN, BRAF, MARCHF7, SCFD1, KPNA4, UHRF2, HECTD1, PHC3, PIK3CA, CD47, HNRNPLL, SMAD4, ZNF12, RANBP2,
RALGAPA1, CEP120, COG3, ZC3H11A, KDM6A, MAP3K2, LATS1, XPO4, UBE4A, ATP11B, RHOT1, FGD6, RNF138, SNX14, MARCHF1, ZBTB11, CAND1, CSDE1, RLF, COP1, KTN1, GNA13, AGPS, ARID2, STK17A,
PTBP3, AQR, FBXO30, MALT1, SETX, TRPM7, RABGGTB, LIN7C, PCF11, ZNF780B, CNOT6L, PIK3C3, HBS1L, PIK3R4, PLEKHA8, MAP4K3, SPAG9, ATG5, BTBD1, USP24, UBE3A, IPO11, YTHDC2, PANK3, ACTR3,
BLTP3B, DICER1, CCNH, ZNF484, WDR7, RPS6KC1, RNF169, PPIP5K2, HEATR5B, JAK2, ATXN7, AGFG1, ERBIN, ZNF638, SPG11, KIF5B, LIN54, YES1, AHR, IBTK, USP33, DLG1, AP5M1, SLC35A5, ATF7IP,
CDC73, FBXO34, NUP133, CLOCK, DCUN1D1, LRP6, USP45, CRYBG3, ABHD13, PRKCI, ATP7A, DHX15, ZNF800, PJA2, CCDC50, SOS1, RABEP1, RAP2A, MAP3K7, BLTP1, KLHL15, AVL9, SEC24B, CSNK1G3, RAPGEF2,
NUP58, GPBP1, APAF1, FOXN2, FBXO38, LEMD3, ZMYM2, NAA25, ZFP62, FAM135A, GNAI3, TMEM168, IPO8, CCNC, FBXL3, PRMT3, RP11-536C10.3, MATR3, USP34, YOD1, EIF4A2, WDR36, ARFGEF2, EDEM3, CRBN,
CLTC, RC3H2, GPD2, PIK3C2A, RASA2, HACE1, POLR2B, ZC3H12C, TBC1D23, WDR26, PARP8, PICALM, FBXO3, FBXL5, TBK1, SCAF8, MTM1, FNIP1, SPAST, PKN2, RP11-456P18.2, MAP2K4, SAMD12, ERCC6, HCFC2,
USP37, ZBTB37, ROCK2, ZBTB44, ZNF451, MARCHF6, RAB22A, NUP160, COPB1, NCOA2, COL10A1, PCGF5, FEM1B, DENND4A, VAPA, SMG1, AGTPBP1, RGPD8, ATG2B, NUP205, NRAS, G3BP1, ALS2, ZNF17, PUM2,
TRIP11, DARS2, TASOR, RYK, ZNF148, AFF4, TBCEL, NF1, ZNF33A, CDK13, ATM, DENND11, C9orf72, MRPS30, HBP1, DCLRE1A, SPRED1, SERINC1, ZNF407, CLASP2, DNAJB14, SENP6, ATP11C, ASF1A, PTAR1
